otic vesicle morphogenesis
Mus musculus, Gene Ontology annotations

The process in which the anatomical structures of the otic vesicle are generated and organized. The otic vesicle is a transient embryonic structure formed during development of the vertebrate inner ear.

Identifier: GO:0071600
Parent terms: is a inner ear morphogenesis; is a embryonic organ morphogenesis; is a epithelial tube morphogenesis; part of otic vesicle development
Child terms with annotated genes: otic vesicle formation (8)
Aspect: biological process
Evidence codes: IMP mutant phenotype

Genes annotated directly (2):
- Eya1 (EYA transcriptional coactivator and phosphatase 1): acts upstream of or within, IMP PMID:16916509
- Tbx1 (T-box 1): acts upstream of or within, IMP PMID:17074316

Further genes annotated to more specific terms (8):
Fgf3 Tcap Sox9 Hesx1 Fgfr2 Fgf10 Fgf8 Cep290
